Clostridium septicum: curated Gene Ontology annotations
Source: UniProt-GOA
Evidence codes: EXP inferred from experiment

symbiont-mediated cytolysis of host cell (biological process, GO:0001897)
- alpha-toxin (Aerolysin-like C-terminal domain-containing protein): involved in, EXP PMID:19284973; involved in, EXP PMID:11423190
